Organism: Rattus norvegicus
Source: Reactome, Enrichment Map gene sets
Note: members projected from human orthologs

Genes (54):
Ube2l3, Otud1, Nsmaf, Usp2, Adam17, Ube2d2, Cflar, Smpd3, Rnf31, Ube2d3, Tnfrsf1a, Birc3, Ubb, Chuk, Tax1bp1, Bag4, Fadd, Ikbke, Optn, Madd, Map3k7, Stub1, Mib2, Ube2d1, Casp8,
Sppl2a, Birc2, Tbk1, Ikbkg, Otud7b, Ulk1, Tnf, Rps27a, Sppl2b, Rack1, Mapkapk2, Tnfaip3, Spata2, Ubbl1, Usp21, Traf2, Smpd2, Tradd, Tab1, Rbck1, Tab3, Ikbkb, Traf1, Cyld, Tab2,
Ripk1, Usp4, Xiap, Ubc

Pathway: TNF signaling
Identifier: R-RNO-75893.1
